Organism: Homo sapiens
Source: Probes & Drugs

Targets (7):
- GRIN1 (glutamate ionotropic receptor NMDA type subunit 1): biochemical pActivity 8.1
- GRIN2A (glutamate ionotropic receptor NMDA type subunit 2A): biochemical pActivity 8.1
- GRIN2B (glutamate ionotropic receptor NMDA type subunit 2B): biochemical pActivity 8.1
- GRIN2C (glutamate ionotropic receptor NMDA type subunit 2C): biochemical pActivity 8.1
- GRIN2D (glutamate ionotropic receptor NMDA type subunit 2D): biochemical pActivity 8.1
- GRIN3A (glutamate ionotropic receptor NMDA type subunit 3A): biochemical pActivity 8.1
- GRIN3B (glutamate ionotropic receptor NMDA type subunit 3B): biochemical pActivity 8.1

Compound: EMD-95885
